# GOBP_SCHWANN_CELL_PROLIFERATION

Organism: Mus musculus
Source: MSigDB 2026.2.Mm, GO biological process

Schwann cell proliferation

Members (14):
Ascl2, Cers2, Ctnnb1, Dicer1, Fas, Fgf9, Gfap, Nf2, Nrg1, Pmp22, Rnf10, Runx2, Ski, Sox10

Exact source: GO:0014010
